Organism: Homo sapiens
Source: Enrichr library PFOCR Pathways 2023
Set type: genes read from a pathway figure of a published paper
Resource: https://pfocr.wikipathways.org/

Genes (19):
BMP2 C2 CASP3 CDH1 DSP HLCS JUN KRT18 LEF1 MMP9 NACA NCK2 PLP2 PTEN PXN RICTOR TESK1 UNK VIM

Gene list: PMC7468876 F2
Study: PMC7468876
